cullin family protein binding
Nakaseomyces glabratus CBS 138, Gene Ontology annotations

Binding to a member of the cullin family, hydrophobic proteins that act as scaffolds for ubiquitin ligases (E3).

Identifier: GO:0097602
Parent terms: is a protein binding
Aspect: molecular function
Evidence codes: IEA electronic annotation

Genes annotated directly (1):
- CAGL0I04576g: enables, IEA
